Disease: Camurati-Engelmann disease
Species: Xenopus tropicalis
Database: Alliance of Genome Resources disease annotations
Description: An osteosclerosis characterized by the cortical thickening of the diaphyses of the long bones.
Identifier: DOID:4997
Synonyms: CAEND; Camurati-Engelmann syndrome; CED; diaphyseal dysplasia; diaphyseal hyperostosis; Engelman's disease
Parent terms: is a monogenic disease; is a osteochondrodysplasia; is a osteosclerosis
Child terms with annotated genes: Camurati-Engelmann disease 1 (1); Camurati-Engelmann disease 2 (1)
Evidence codes: IEA electronic annotation

Associated genes (1):
- mitf (melanocyte inducing transcription factor): implicated via orthology, IEA based on Mitf (Mmu)

Further genes annotated to more specific terms (2):
- tgfb1 (transforming growth factor beta 1)
- tgfb2 (transforming growth factor beta 2)
